regulation of atrial cardiac muscle cell membrane depolarization (GO:0060371)
Homo sapiens, miEAA, GO Annotations mature

microRNAs (1):
hsa-miR-26a-5p
